developmental process
Danio rerio, ZFIN single-gene phenotypes, by affected structure or process

A biological process whose specific outcome is the progression of an integrated living unit: an anatomical structure (which may be a subcellular structure, cell, tissue, or organ), or organism over time from an initial condition to a later condition.

Identifier: GO:0032502
Parent terms: is a biological_process
Child terms with annotated genes: developmental process involved in reproduction (109); anatomical structure morphogenesis (1562); developmental maturation (125); developmental induction (3); anatomical structure arrangement (10); developmental growth (189); anatomical structure formation involved in morphogenesis (569); anatomical structure development (3077); cellular developmental process (1175); maintenance of cell number (8)
Aspect: biological process
Further genes annotated only to more specific terms: 3120

Genes whose perturbation gives this phenotype (9):
- bmb (brambleberry): (arrested) bmb<p22atuz/p22atuz> ZDB-PUB-200422-61
- slbp2 (stem-loop binding protein 2): (arrested) slbp2<p18ad/p18ad> ZDB-PUB-200422-61
- pycr1a (pyrroline-5-carboxylate reductase 1a): (delayed) pycr1a<hsi4/hsi4> ZDB-PUB-170311-8
- mcm3l (MCM3 minichromosome maintenance deficient 3 (S. cerevisiae), like): (arrested) mcm3l<p10umal/p10umal> ZDB-PUB-200422-61
- otulina (OTU deubiquitinase with linear linkage specificity a): (arrested) otulina<zf3104> ZDB-PUB-190717-2
- slc29a1a (solute carrier family 29 member 1a): (arrested) slc29a1a<zf3105> ZDB-PUB-190717-2
- sp2 (sp2 transcription factor): (arrested) WT + MO1-sp2 ZDB-PUB-091215-39
- gnptg (N-acetylglucosamine-1-phosphate transferase subunit gamma): (decreased speed) gnptg<zm00105646Tg/zm00105646Tg> ZDB-PUB-160601-9
- foxh1 (forkhead box H1): (delayed) WT + MO1-foxh1 ZDB-PUB-070907-3; (delayed) WT + MO2-foxh1 ZDB-PUB-070907-3
